Disease: Granuloma, Giant Cell Reparative
Species: Homo sapiens
Database: DisGeNET, all sources
UMLS: C0162375
Class: Disease or Syndrome

Score below 0.1, mostly text-mined (11):
- SH3BP2 (SH3 domain binding protein 2)
- CA2 (carbonic anhydrase 2)
- CD68 (CD68 molecule)
- CSF1R (colony stimulating factor 1 receptor)
- CTSK (cathepsin K)
- MMP2 (matrix metallopeptidase 2)
- MMP9 (matrix metallopeptidase 9)
- PCNA (proliferating cell nuclear antigen)
- PECAM1 (platelet and endothelial cell adhesion molecule 1)
- SPP1 (secreted phosphoprotein 1)
- CD163 (CD163 molecule)
